GO term: blastocyst development
Species: Homo sapiens
Database: Gene Ontology annotations
Description: The process whose specific outcome is the progression of the blastocyst over time, from its formation to the mature structure. The mammalian blastocyst is a hollow ball of cells containing two cell types, the inner cell mass and the trophectoderm. The blastula follows the morula and precedes the gastrula in the developmental sequence.
Identifier: GO:0001824
Parent terms: is a animal gross anatomical part developmental process; part of in utero embryonic development
Child terms with annotated genes: blastocyst formation (13); blastocyst growth (3)
Aspect: biological process
Evidence codes: IEA electronic annotation; IEP expression pattern; IMP mutant phenotype; ISS sequence or structural similarity

Genes annotated directly (5):
- NASP (nuclear autoantigenic sperm protein): involved in, ISS
- POU5F1 (POU class 5 homeobox 1): involved in, ISS
- HAND1 (heart and neural crest derivatives expressed 1): involved in, IEP PMID:11802795
- HORMAD1 (HORMA domain containing 1): involved in, ISS; IEA
- NPM2 (nucleophosmin/nucleoplasmin 2): involved in, IMP PMID:12714744

Further genes annotated to more specific terms (15):
NBN, TFAP2C, CNOT2, WDR74, CNOT1, CNOT3, NR5A2, TET1, PRICKLE2, ZPR1, SRF, FURIN, HOPX, ACVR1C, ZP3
